Curated Gene Ontology annotations of one organism
Evidence codes: ISS sequence or structural similarity

cytochrome-c oxidase activity (molecular function, GO:0004129)
- COXI (Cytochrome c oxidase subunit 1): enables, ISS

chromosome (cellular component, GO:0005694)
- REC114 (Meiotic recombination protein REC114): located in, ISS

mitochondrial inner membrane (cellular component, GO:0005743)
- COB (Cytochrome b): located in, ISS
- COXI: located in, ISS

Organism: Saccharomyces paradoxus
